NEUROG2 (neurogenin 2)
Homo sapiens, ChEA3 tissue library, endocrine glands

Content: genes co-expressed with the factor in samples of this tissue

Co-expressed genes (300):
RHOT1P2, GDF6, SNX18P13, RP11-44N17.2, RP11-31K23.1, RP11-44N17.1, ZCCHC12, LOXL4, ANKRD20A11P, RP11-241F15.10, GEMIN8P3, ALK, SLC7A2, GREB1, IGSF1, VN1R37P, GUSBP6, RP3-363L9.1, MTND4P2, BNIP3P16, LINC00328-2P, AC073657.1, NELL2, MTCO1P8, CFAP161,
RP11-183E9.2, LL0XNC01-131B10.2, LDLRAD4, ATP12A, ABCA13, CLPSL1, MTND2P4, ANAPC1P1, PLCB4, LETM1P2, PDZRN4, ESR1, SORCS1, MRPS35P3, AC136896.2, FRMPD2, CTSH, RP11-757O6.6, TM4SF4, SERPINE4P, SEMA6D, SSBP2, TRPC5, PTCHD4, ZMAT3,
RASGRF1, AL596220.1, ZNF486, RP13-492C18.1, RP11-231N9.1, OR5BH1P, DMD, ADAMTS18, SNX18P12, ANKRD20A5P, TPRG1, AP001052.1, ADAM28, MFSD2A, BP-21264C1.1, AC255093.1, MTND5P31, SNX18P23, SNX18P25, AC007347.1, SEM1P1, CYP4F35P, NLRP9P1, AC004824.1, AC004824.2,
KCNQ5, HS6ST2, RP11-345E19.2, AC093826.1, ZSCAN31, CPVL, MAOA, RGPD1, SEMA5B, MTUS1, RP11-448K10.1, REXO1L11P, AC128677.3, MTCO3P8, CTD-2293H3.3, OBP2B, TMEM235, CD8B, PGAM1P3, PABPC1P13, FHAD1, RP4-799G3.2, EGFEM1P, NECTIN4-AS1, CTC-260E6.12,
RP11-759F5.1, POF1B, OR11Q1P, ST13P14, ADAM30, RP11-395M19.1, RP11-382N13.4, RGPD2, RP11-496D1.2, FAM20A, SLC22A6, FCF1P9, OR3A5P, PIWIL1, RP11-112L18.1, RP11-71C5.2, RP11-407N17.2, LARP1P1, ST6GALNAC3, ERVV-1, RP11-779O18.2, RP11-557F20.2, SDHCP3, PPIAP26, C1QTNF7,
RP3-342P20.2, VHLL, ATP11A, RP1-92C4.1, HSPE1P28, AP000563.2, MTMR7, RPL23AP94, SRSF10P1, RP11-313I2.7, SGIP1, RPS24P14, OCLN, BBIP1, MTND4LP2, TRIM53BP, AC069157.1, CCT4P2, AC009091.1, KCNK17, SLC22A24, RP11-467J12.3, KLF18, AC007016.3, AC011431.1,
SACK1B, OR56A5, PDSS1P2, BX004987.1, ATP5MKP1, RP6-99M1.1, FRMPD2B, TMEM108, RP11-47G4.1, REXO1L8P, SNX18P26, RP3-437C15.1, MTATP6P18, ABHD17AP6, YTHDF1P1, AL355480.4, KRT18P64, LRP4, ATF7IP, RP11-752P2.1, RP11-65B23.3, BOC, NRBF2P1, NTF6A, RP3-431A14.4,
CYP4F29P, FRG2EP, PLXNA4, AC104651.3, ACER2, RP11-338C15.2, RP4-717I23.2, RP11-712B9.6, CHST2, RHOT1P1, OR52N1, KRTAP10-9, AC006499.7, RP11-301G23.1, RP11-556G22.1, NPR3, FOXF2, GABRG3, AP000648.6, MRGPRX1, OR1I1, RPS12P10, IFNE, HNRNPDLP2, SPMIP9,
HORMAD1, RP11-351I21.7, NFE2L3, HMGB3P26, SLC9A3P1, VN1R11P, RP11-1012A1.10, KRTAP10-2, VN1R13P, RP13-77O11.11, RIOK3P1, GNAT1, RP11-576N17.4, FAM90A27P, CHST11, AC127383.1, RP11-669M2.2, RP11-195E2.1, RP6-191P20.3, RP1-138B7.4, MROH4P, TEX28, AC017104.4, CLPSL2, IGHEP1,
RP11-39H3.1, OR10J6P, RP11-349G13.2, CTD-2396E7.7, KRTAP10-12, NCMAP, GARIN5B, CTC-459F4.8, PGGT1BP2, SLC7A5P1, RP11-472F14.4, AC073476.1, ULBP1, OPN5, MARK3P3, AC018696.4, CH17-333M13.2, RP11-56H7.2, LCE1B, NTF6B, RP11-366M4.6, OR2T1, AL031601.5, CTD-2571L23.9, RP11-644F5.15,
CYCSP55, TRAK2, ZNF682, AC023347.2, RP11-200A13.3, ZAR1, C3orf49, AC063976.1, NHLH1, PGBP, RP5-1147A1.1, SLC16A14P1, RP1-137F1.3, KIAA0408, DHFRP2, RP11-384L8.2, MKRN6P, KIR2DS1, RP11-640N20.5, MTCO2P4, CCER1, RP11-665C16.8, LAMTOR5P1, GET1P1, RP11-1006G14.5,
RP11-301M17.2, AC073135.3, SLC9A3P2, RP11-530I17.2, RP11-955H22.4, RP11-68L18.2, RP11-146D12.6, RP11-327I22.3, VN1R3, ARL6IP1P3, TRIM64EP, PAPOLB, RP11-438N5.4, OR56A3, ZKSCAN8P2, OR4C5, RP11-1109M24.15, XKRX, KRT18P9, AC011816.1, GXYLT2, RP11-322A17.1, CTC-320C6.1, RP11-468N14.11, AC079354.6
